# somatostatin signaling pathway

Organism: Homo sapiens
Source: Gene Ontology annotations
Aspect: biological process
Evidence codes: IEA electronic annotation

A G protein-coupled receptor signaling pathway initiated by somatostatin binding to a somatostatin receptor (SSTR), and ending with the regulation of a downstream cellular process, e.g. transcription.

Genes annotated directly: involved in, IEA (6):
- SST (somatostatin)
- SSTR1 (somatostatin receptor 1)
- SSTR2 (somatostatin receptor 2)
- SSTR3 (somatostatin receptor 3)
- SSTR4 (somatostatin receptor 4)
- SSTR5 (somatostatin receptor 5)

Identifier: GO:0038170
Synonyms: somatostatin signalling pathway; somatostatin-activated somatostatin receptor signaling pathway; somatostatin-mediated signaling pathway; somatotrophin release inhibiting factor signaling pathway; SRIF signaling pathway; SST signaling pathway
Parent terms: is a hormone-mediated signaling pathway; is a somatostatin receptor signaling pathway
